PMC3050939__F3
Homo sapiens, Harmonizome dataset PFOCR Pathway Figure Associations 2024

Host Defense against Viral Infection Involves Interferon Mediated Down-Regulation of Sterol Biosynthesis (Pathway Figure Optical Character Recognition, )

Study: PMC3050939
Link: https://pfocr.wikipathways.org/figures/PMC3050939__F3.html
Set type: pathway
Association: protein-pathway associations extracted from figures in published literature
Measurement: association by literature curation

Genes (13):
- HMGCR (3-hydroxy-3-methylglutaryl-CoA reductase)
- MVK (mevalonate kinase)
- HMGCS1 (3-hydroxy-3-methylglutaryl-CoA synthase 1)
- PMVK (phosphomevalonate kinase)
- DHCR7 (7-dehydrocholesterol reductase)
- KLHL27 (kelch like family member 27)
- MVD (mevalonate diphosphate decarboxylase)
- FDFT1 (farnesyl-diphosphate farnesyltransferase 1)
- GGPS1 (geranylgeranyl diphosphate synthase 1)
- FDPS (farnesyl diphosphate synthase)
- IDI1 (isopentenyl-diphosphate delta isomerase 1)
- RABGGTB (Rab geranylgeranyltransferase subunit beta)
- PGGT1B (protein geranylgeranyltransferase type I subunit beta)
